microRNA set: RP11-390G14.1
Species: Homo sapiens
Database: miEAA, NPInter precursor

microRNAs (1):
hsa-mir-6766
